ZNF514
Homo sapiens, miEAA, miRTarBase mature

microRNAs (57):
hsa-miR-7151-3p, hsa-miR-5704, hsa-miR-7162-3p, hsa-miR-302c-3p, hsa-miR-520b-3p, hsa-miR-4438, hsa-miR-3117-3p, hsa-miR-6086, hsa-miR-520e-3p, hsa-miR-4328, hsa-miR-520d-3p, hsa-miR-15a-3p, hsa-miR-6778-3p, hsa-miR-8083, hsa-miR-106b-5p, hsa-miR-3613-3p, hsa-miR-664b-3p, hsa-miR-4759, hsa-miR-372-3p, hsa-miR-520g-3p, hsa-miR-4663, hsa-miR-20a-5p, hsa-miR-302e, hsa-miR-526b-3p, hsa-miR-520h,
hsa-miR-3169, hsa-miR-302b-3p, hsa-miR-7160-5p, hsa-miR-579-3p, hsa-miR-6849-3p, hsa-miR-1258, hsa-miR-1295b-3p, hsa-miR-302d-3p, hsa-miR-93-5p, hsa-miR-8077, hsa-miR-373-3p, hsa-miR-519d-3p, hsa-miR-3910, hsa-miR-655-5p, hsa-miR-625-3p, hsa-miR-377-5p, hsa-miR-17-5p, hsa-miR-4762-5p, hsa-miR-5696, hsa-miR-186-3p, hsa-miR-520c-3p, hsa-miR-302a-3p, hsa-miR-520a-3p, hsa-miR-512-3p, hsa-miR-106a-5p,
hsa-miR-6807-5p, hsa-miR-4717-5p, hsa-miR-20b-5p, hsa-miR-150-5p, hsa-miR-520f-5p, hsa-miR-607, hsa-miR-1292-3p
